# Increased Circulating Ketone Body Level MP:0002575

Organism: Mus musculus
Source: Enrichr library MGI Mammalian Phenotype Level 4 2024
Set type: genes associated with a phenotype
Resource: http://www.informatics.jax.org/

Genes (34):
Pdk4 Adcyap1 Pck1 Fgf21 Scd1 Ffar3 Acacb Pygl Phkb Arrdc3 Edn2 Zbtb20 Lmna Klf15 Txnip Cd36 Hnf4a Oxct1 Pnpla7 INS Epm2a Ncor1 Gpam Tnks Srebf1
Rgs16 Mpc2 Bag3 Cnot6l C1ql4 Cltrn Lepr Glis3 Sod2
